# adult odd neuron of the calyx

Organism: Drosophila melanogaster
Source: Alliance of Genome Resources curated wild-type expression

Neuron of the adult brain whose soma is located in the cell body rind of the lateral neuropils. It arborizes in several neuropils, including the superior protocerebrum, clamp, crepine, bulb, antler and forms postsynaptic terminals in the mushroom body calyx. It expresses odd skipped (FBgn0002985).

Genes expressed here (1):
- odd (odd skipped): (pharate adult stage P11(ii), in situ reporter) PMID:23749685; (prepupal stage P4(ii), in situ reporter) PMID:23749685; 23 more

Identifier: FBbt:00111628
Synonyms: adult Odd neuron of the calyx
Parent terms: is a adult interneuron
